Transcription factor: BRD1 (bromodomain containing 1) (part 2 of 3)
Species: Homo sapiens
Database: TFLink, small- and large-scale evidence

Targets, continued:
GPR176, GPR180, GPR19, GPR21, GPR3, GPR63, GPRC5A, GPRC5C, GPRIN2, GPS2, GPX1, GRAMD4, GRHL2, GRHPR, GRIA4, GRID2, GRIN2A, GRIP1, GRK4, GRK5, GRM3, GRM7, GRM8, GRPEL1, GRSF1,
GSAP, GSDMC, GSE1, GSK3A, GSK3B, GSKIP, GSPT2, GSR, GSTCD, GSTO2, GSTP1, GSTZ1, GTF2A2, GTF2F2, GTF2H1, GTF2H3, GTF2H4, GTF2H5, GTF2I, GTF2IRD1, GTF3C1, GTF3C2, GTF3C3, GTF3C4, GTF3C5,
GTF3C6, GTPBP3, GTPBP4, GTSE1, GUCD1, GULP1, GUSB, GVQW3, GXYLT1, GXYLT2, GYG1, GYS1, GZF1, H1-0, H1-10, H1-2, H1-3, H1-4, H2AC11, H2AC12, H2AC18, H2AC20, H2AC21, H2AC25, H2AC4,
H2AJ, H2AX, H2AZ1, H2AZ2, H2BC11, H2BC12, H2BC15, H2BC17, H2BC21, H2BC26, H2BC4, H2BC5, H2BC9, H3-3A, H3C1, H4C1, H6PD, HAAO, HABP4, HACD1, HACD2, HACL1, HADHA, HADHB, HAGH,
HAND2, HAPLN1, HAPLN3, HAPSTR1, HARBI1, HARS1, HARS2, HAS2, HAS3, HASPIN, HAUS2, HAUS5, HAUS8, HAX1, HBEGF, HBP1, HCFC2, HCST, HDAC1, HDAC11, HDAC2, HDAC3, HDAC4, HDAC7, HDDC3,
HDGF, HDHD2, HDLBP, HEATR1, HEATR4, HEATR5A, HEATR5B, HEATR6, HEBP1, HEBP2, HECA, HECTD1, HECTD3, HECW1, HELB, HELQ, HELT, HELZ, HEMK1, HEMK2, HERC1, HERC3, HERC4, HERPUD1, HES1,
HES4, HES7, HESX1, HEXB, HEXIM2, HEY1, HEY2, HGH1, HGS, HGSNAT, HHEX, HHIPL1, HIBCH, HIF1A, HIF1AN, HIGD1A, HIGD2A, HIGD2B, HIKESHI, HILPDA, HINFP, HINT1, HINT3, HIP1, HIPK1,
HIPK2, HIRA, HIRIP3, HIVEP1, HIVEP2, HJURP, HK1, HK2, HLA-DMA, HLCS, HLX, HM13, HMBS, HMCES, HMCN1, HMG20A, HMGA1, HMGA2, HMGB1, HMGB2, HMGCR, HMGCS1, HMGN1, HMGN2, HMGN4,
HMGN5, HMMR, HMSD, HMX1, HMX3, HNF1B, HNF4G, HNRNPA0, HNRNPA1, HNRNPA2B1, HNRNPA3, HNRNPAB, HNRNPC, HNRNPD, HNRNPDL, HNRNPF, HNRNPH1, HNRNPH2, HNRNPH3, HNRNPK, HNRNPL, HNRNPM, HNRNPR, HNRNPU, HNRNPUL1,
HNRNPUL2, HNRNPUL2-BSCL2, HOMER1, HOMER2, HOMEZ, HOOK3, HOXA1, HOXA4, HOXA6, HOXB9, HOXC9, HOXD1, HOXD3, HOXD8, HPCAL1, HPDL, HPS1, HPS3, HPS4, HPS5, HPS6, HS1BP3, HS2ST1, HS3ST3A1, HS6ST1,
HSBP1, HSBP1L1, HSCB, HSD11B1L, HSD11B2, HSD17B11, HSD17B12, HSD17B6, HSDL1, HSDL2, HSF1, HSF2BP, HSP90AA1, HSP90AB1, HSPA13, HSPA14, HSPA4, HSPA5, HSPA8, HSPA9, HSPB1, HSPB6, HSPBAP1, HSPD1, HSPE1,
HSPE1-MOB4, HTR5A, HTRA2, HUNK, HUS1, HYCC2, HYI, HYKK, HYOU1, IARS1, IBTK, ICA1, ICA1L, ICAM1, ICAM5, ICE2, ID2, ID4, IDE, IDH1, IDH2, IDH3B, IDH3G, IDI1, IDNK,
IDUA, IER2, IER3IP1, IER5, IER5L, IFI27L1, IFI35, IFIH1, IFIT5, IFITM1, IFNAR1, IFNGR1, IFNLR1, IFRD1, IFT122, IFT140, IFT20, IFT22, IFT38, IFT46, IFT56, IFT70B, IFT74, IFT80, IFT81,
IFT88, IGF1R, IGF2BP1, IGF2BP2, IGF2BP3, IGF2R, IGFBP2, IGFBP6, IGHMBP2, IGSF3, IGSF9B, IK, IKBIP, IKBKB, IKZF3, IKZF4, IKZF5, IL10RA, IL11, IL12A, IL12B, IL13RA1, IL17RB, IL17RC, IL1RAP,
IL23A, IL27RA, IL4I1, IL5, IL5RA, IL6ST, IL7, ILDR2, ILF3, ILK, ILRUN, IMMP1L, IMMT, IMP3, IMPA2, IMPACT, IMPDH2, INAFM1, INAFM2, INCA1, ING1, ING2, ING4, ING5, INKA1,
INKA2, INO80, INO80C, INO80D, INPP4A, INPP5A, INPP5E, INPP5F, INPP5K, INPPL1, INSIG1, INSIG2, INSR, INTS1, INTS10, INTS13, INTS15, INTS2, INTS4, INTS5, INTS6, INTS6L, INTS7, INTS9, INVS,
IPMK, IPO11, IPO13, IPO5, IPO7, IPO8, IPO9, IPPK, IQCB1, IQCC, IQCH, IQCK, IQGAP2, IRAK1BP1, IRAK4, IRF1, IRF2, IRF2BP1, IRF2BP2, IRF2BPL, IRF3, IRGQ, IRS2, IRS4, IRX2,
IRX2-DT, IRX3, IRX5, ISCA2, ISCU, ISG15, ISG20L2, ISL1, ISOC1, IST1, ISY1, ITGA2, ITGA3, ITGA7, ITGAV, ITGB1, ITGB1BP1, ITGB3BP, ITGB5, ITGB8, ITK, ITM2C, ITPKA, ITPKB, ITPKC,
ITPR1, ITPR2, ITPR3, ITPRID2, ITPRIP, ITPRIPL2, ITSN1, IVD, IWS1, IZUMO4, JADE1, JADE2, JAG1, JAK1, JAK2, JAKMIP2, JARID2, JDP2, JKAMP, JMJD1C, JMJD6, JMY, JOSD1, JPH1, JPT1,
JPT2, JRK, JRKL, JSRP1, JTB, JUN, JUNB, KANK1, KANSL1L, KANSL2, KANTR, KARS1, KAT14, KAT2B, KAT5, KAT6A, KAT6B, KATNAL1, KATNAL2, KATNB1, KATNIP, KAZALD1, KBTBD2, KBTBD3, KBTBD4,
KBTBD6, KCMF1, KCNA2, KCNAB2, KCNAB3, KCNC4, KCND3, KCNG3, KCNH3, KCNH8, KCNJ5, KCNK5, KCNK6, KCNMA1, KCNN1, KCNN4, KCNQ4, KCNT2, KCTD1, KCTD10, KCTD11, KCTD15, KCTD16, KCTD2, KCTD20,
KCTD21, KCTD3, KCTD5, KCTD7, KCTD8, KCTD9, KDELR1, KDELR3, KDM1A, KDM1B, KDM2A, KDM2B, KDM4B, KDM4D, KDM5B, KDM6A, KDM6B, KDM7A, KDM8, KDR, KHDC4, KHK, KHSRP, KIAA0040, KIAA0319,
KIAA0319L, KIAA0513, KIAA0586, KIAA0753, KIAA0825, KIAA1143, KIAA1328, KIAA1549, KIAA1549L, KIAA1586, KIAA1614, KIAA1671, KIAA1958, KIAA2013, KICS2, KIF11, KIF13A, KIF14, KIF15, KIF16B, KIF18A, KIF18B, KIF1B, KIF20A, KIF20B,
KIF21A, KIF22, KIF26A, KIF26B, KIF27, KIF2C, KIF3B, KIF4A, KIF5B, KIF7, KIF9, KIFC2, KIN, KIRREL3, KIT, KITLG, KIZ, KLC1, KLC2, KLF10, KLF3, KLF4, KLF5, KLF6, KLF7,
KLHDC1, KLHDC10, KLHDC2, KLHDC3, KLHDC4, KLHDC8B, KLHL10, KLHL11, KLHL17, KLHL18, KLHL2, KLHL20, KLHL21, KLHL22, KLHL23, KLHL27, KLHL3, KLHL35, KLHL36, KLHL42, KLHL5, KLHL7, KLHL9, KLLN, KLRG1,
KMT2A, KMT2B, KMT2C, KMT2D, KMT2E, KMT5B, KNDC1, KNL1, KNOP1, KNSTRN, KNTC1, KPNA1, KPNA2, KPNA4, KPNA5, KPNA6, KPTN, KRABD5, KRAS, KRCC1, KREMEN1, KREMEN2, KRIT1, KRR1, KRT10-AS1,
KRT18, KTI12, KYAT1, L1TD1, L2HGDH, L3HYPDH, L3MBTL3, LACC1, LACTB, LACTB2, LAMA4, LAMA5, LAMB1, LAMC1, LAMP1, LAMTOR2, LAMTOR4, LAMTOR5, LARGE1, LARP1, LARP1B, LARP4, LARP7, LARS1, LATS1,
LATS2, LAYN, LBHD1, LBR, LBX2, LCA5, LCA5L, LCLAT1, LCMT1, LCORL, LDB1, LDHB, LDLR, LDLRAD3, LEF1, LEMD1, LEMD2, LEMD3, LEO1, LEPR, LEPROTL1, LETM1, LETM2, LETMD1, LGI4,
LGR4, LHB, LHFPL6, LHX1, LHX4, LHX5, LHX9, LIAS, LIAT1, LIFR, LIG1, LIG3, LIG4, LIMA1, LIMD1, LIME1, LIMK2, LIMS1, LIN52, LIN54, LIN7A, LIN7B, LIN7C, LIPA, LIPG,
LIPT1, LIPT2, LIX1L, LLGL2, LLPH, LMBR1, LMBRD2, LMF1, LMF2, LMNA, LMNB1, LMO3, LMO4, LMO7, LMTK2, LMTK3, LMX1A, LNP1, LNPEP, LNX2, LOC100505841, LOC112694756, LOC645967, LONP2, LONRF1,
LOX, LOXL3, LPCAT3, LPCAT4, LPGAT1, LPP, LPXN, LRATD1, LRATD2, LRBA, LRCH3, LRCH4, LRFN5, LRIG2, LRIG3, LRMDA, LRP11, LRP12, LRP1B, LRP2BP, LRP3, LRP5L, LRP6, LRPPRC, LRR1,
LRRC1, LRRC14, LRRC20, LRRC23, LRRC27, LRRC28, LRRC37B, LRRC3B, LRRC40, LRRC41, LRRC42, LRRC45, LRRC46, LRRC47, LRRC4C, LRRC57, LRRC58, LRRC59, LRRC75B, LRRC8A, LRRC8B, LRRC8C, LRRC8D, LRRC8E, LRRFIP2,
LRRIQ3, LRRK1, LRRN1, LRRN4, LRSAM1, LRTOMT, LRWD1, LSAMP, LSG1, LSM1, LSM10, LSM11, LSM14B, LSM3, LSM5, LSM7, LSM8, LSR, LSS, LTAP1, LTBP2, LTBR, LTV1, LUC7L, LUC7L2,
LUC7L3, LUZP1, LVRN, LXN, LYAR, LYN, LYPD5, LYPLA1, LYPLAL1, LYRM1, LYRM4, LYRM7, LYSMD1, LYSMD2, LYSMD3, LZIC, LZTR1, LZTS3, M6PR, MACF1, MACO1, MACROD1, MACROH2A2, MAD2L1BP, MADCAM1,
MAEA, MAEL, MAF1, MAFA, MAFF, MAFG, MAGEF1, MAGI1, MAGI2, MAGI3, MAGOHB, MAGT1, MAIP1, MAK16, MALT1, MAML1, MAML3, MAN1A1, MAN1A2, MAN1B1, MAN1C1, MAN2B2, MAN2C1, MANBA, MANBAL,
MANEA, MANF, MAP1LC3B, MAP2K1, MAP2K2, MAP2K3, MAP2K4, MAP2K5, MAP2K7, MAP3K1, MAP3K10, MAP3K11, MAP3K12, MAP3K13, MAP3K3, MAP3K4, MAP3K5, MAP3K7, MAP3K8, MAP3K9, MAP4K1, MAP4K3, MAP4K5, MAPK1, MAPK10,
MAPK11, MAPK13, MAPK14, MAPK1IP1L, MAPK7, MAPK8IP3, MAPK9, MAPKAPK3, MAPKAPK5, MAPKBP1, MAPRE2, MARCHF2, MARCHF3, MARCHF4, MARCHF5, MARCHF6, MARCHF7, MARCHF8, MARK3, MARK4, MARS2, MARVELD1, MASTL, MAT2A, MAT2B,
MATCAP1, MATCAP2, MATR3, MAU2, MAVS, MAZ, MB21D2, MBD3L1, MBD4, MBD5, MBD6, MBIP, MBLAC2, MBNL1, MBOAT1, MBOAT2, MBTD1, MBTPS1, MBTPS2, MCAM, MCAT, MCEE, MCF2L2, MCFD2, MCL1,
MCM10, MCM3AP, MCM4, MCM6, MCM7, MCM8, MCM9, MCMBP, MCOLN1, MCOLN2, MCOLN3, MCPH1, MCRIP1, MCRIP2, MCRS1, MCTP1, MCTP2, MCU, MCUB, MDFI, MDFIC, MDH1, MDH1B, MDH2, MDM2,
MDM4, MDN1, MDP1, MEAF6, MECOM, MED1, MED11, MED12L, MED13, MED13L, MED14, MED15, MED17, MED18, MED19, MED20, MED21, MED22, MED23, MED24, MED25, MED28, MED29, MED31, MED7,
MED8, MED9, MEF2A, MEF2B, MEF2C, MEGF10, MEGF8, MEGF9, MEIS2, MEIS3, MELK, MELTF, MERTK, MEST, MET, METAP1D, METTL1, METTL13, METTL15, METTL18, METTL21A, METTL23, METTL25, METTL25B, METTL27,
METTL2A, METTL4, METTL5, METTL8, METTL9, MEX3A, MFAP3, MFAP3L, MFF, MFN1, MFSD1, MFSD11, MFSD2A, MFSD6, MFSD8, MGAT2, MGAT4A, MGAT4B, MGAT5, MGME1, MGMT, MGRN1, MGST1, MGST2, MGST3,
MIA2, MIA3, MIB1, MIB2, MICB, MICOS10-NBL1, MID1IP1, MIDN, MIEF2, MIER1, MIF4GD, MIGA2, MIIP, MIMS1, MINDY1, MINDY2, MINDY3, MINDY4, MINPP1, MIOS, MIP, MIPEP, MIPOL1, MIS12, MIS18BP1,
MISFA, MISO1, MITD1, MIX23, MKI67, MKKS, MKLN1, MKNK2, MKRN1, MKRN2, MKX, MLEC, MLF2, MLH1, MLKL, MLLT10, MLPH, MLXIPL, MLYCD, MMAB, MMACHC, MMADHC, MMP14, MMP16, MMP24OS,
MMP25, MMS19, MMUT, MN1, MNAT1, MND1, MNS1, MNX1, MOAP1, MOB1A, MOB3B, MOB4, MOCOS, MOCS2, MOCS3, MOGS, MOK, MON1B, MON2, MORC2, MORF4L1, MORF4L2, MORN1, MORN2, MORN4,
MORN5, MOSPD1, MOSPD2, MOV10, MOXD1, MPC1, MPC2, MPHOSPH10, MPHOSPH6, MPHOSPH8, MPI, MPLKIP, MPND, MPP2, MPP3, MPP7, MPPED2, MPST, MPV17, MPZ, MPZL3, MRAP2, MRAS, MRE11, MRFAP1L1,
MRGBP, MRI1, MRM2, MRM3, MROH1, MROH8, MRPL1, MRPL11, MRPL12, MRPL13, MRPL14, MRPL15, MRPL16, MRPL18, MRPL19, MRPL20, MRPL21, MRPL22, MRPL24, MRPL28, MRPL3, MRPL30, MRPL32, MRPL33, MRPL34,
MRPL36, MRPL39, MRPL40, MRPL43, MRPL44, MRPL46, MRPL47, MRPL49, MRPL50, MRPL51, MRPL52, MRPL54, MRPL55, MRPL57, MRPL58, MRPL9, MRPS10, MRPS11, MRPS12, MRPS14, MRPS15, MRPS16, MRPS17, MRPS18A, MRPS18B,
MRPS18C, MRPS23, MRPS25, MRPS27, MRPS28, MRPS30, MRPS31, MRPS34, MRPS35, MRPS7, MRPS9, MRRF, MRS2, MRTFA, MRTO4, MSANTD3, MSH2, MSH3, MSI1, MSI2, MSL1, MSL2, MSL3, MSMP, MSRB3,
MST1, MST1R, MSX1, MT1E, MT1M, MT1X, MT2A, MTA2, MTA3, MTAP, MTARC2, MTBP, MTCH1, MTCL1, MTCL2, MTCP1, MTDH, MTERF2, MTERF3, MTERF4, MTF1, MTF2, MTFR1, MTFR2, MTG2,
MTHFD1, MTHFD1L, MTHFR, MTHFS, MTIF2, MTIF3, MTMR9, MTNAP1, MTOR, MTPAP, MTPN, MTRES1, MTREX, MTRF1, MTRF1L, MTRFR, MTRNR2L1, MTTP, MTUS1, MTX1, MTX2, MUC1, MUC20, MUC3A, MUL1,
MUS81, MUTYH, MVB12A, MVB12B, MVD, MVK, MX1, MXD4, MXI1, MYADM, MYB, MYBBP1A, MYBL1, MYCBP, MYCN, MYD88, MYDGF, MYL11, MYL12A, MYL12B, MYL5, MYL6B, MYLIP, MYLK3, MYNN,
MYO10, MYO15B, MYO18A, MYO1B, MYO1E, MYO5A, MYO5B, MYO5C, MYO6, MYO9B, MYOF, MYOZ3, MYPOP, MZB1, MZT1, MZT2A, MZT2B, N4BP2, N4BP2L2, N4BP3, NAA15, NAA16, NAA30, NAA38, NAA50,
NAA60, NAB2, NABP1, NABP2, NACA, NACC1, NACC2, NADK2, NAE1, NAF1, NAGA, NAGLU, NAIF1, NAMPT, NANP, NANS, NAP1L4, NAPEPLD, NARS1, NARS2, NAT10, NAT9, NATD1, NAV2, NAXE,
NBAS, NBEAL1, NBEAL2, NBL1, NBPF1, NBPF11, NBPF12, NBPF3, NBR1, NCAM1, NCAPD2, NCAPD3, NCAPG, NCAPG2, NCAPH, NCAPH2, NCBP2, NCBP2AS2, NCBP3, NCDN, NCEH1, NCK1, NCK2, NCKAP1, NCKAP5L,
NCOA1, NCOA2, NCOA3, NCOA5, NCOA7, NCSTN, NDC80, NDFIP2, NDNF, NDOR1, NDRG2, NDRG3, NDST1, NDST2, NDUFA1, NDUFA10, NDUFA11, NDUFA12, NDUFA2, NDUFA7, NDUFA9, NDUFAB1, NDUFAF1, NDUFAF2, NDUFAF3,
NDUFAF4, NDUFAF5, NDUFAF6, NDUFAF7, NDUFAF8, NDUFB1, NDUFB11, NDUFB3, NDUFB5, NDUFB6, NDUFB9, NDUFC1, NDUFC2, NDUFC2-KCTD14, NDUFS1, NDUFS4, NDUFS5, NDUFS6, NDUFV2, NDUFV3, NECAB1, NECAB3, NECAP2, NECTIN1, NECTIN3,
NEDD1, NEDD4, NEDD4L, NEDD8, NEDD8-MDP1, NEFM, NEK1, NEK10, NEK11, NEK2, NEK4, NEK8, NEK9, NELFB, NELFCD, NELL1, NELL2, NEMP1, NEMP2, NENF, NEO1, NES, NET1, NETO1, NEURL1B,
NEURL2, NEUROG3, NEXN, NF2, NFATC1, NFATC3, NFATC4, NFE2, NFE2L1, NFE2L2, NFE2L3, NFIB, NFIL3, NFIX, NFKB1, NFKB2, NFKBIA, NFKBIB, NFKBIZ, NFS1, NFX1, NFYC, NGDN, NGEF, NGLY1,
NGRN, NHERF1, NHLRC2, NHLRC3, NHSL1, NHSL3, NIBAN2, NICOL1, NIF3L1, NIFK, NIN, NINL, NIP7, NIPAL1, NIPAL2, NIPBL, NIPSNAP3A, NIPSNAP3B, NIT1, NKAIN1, NKAIN4, NKAPD1, NKIRAS1, NKIRAS2, NKRF,
NKTR, NKX2-6, NKX2-8, NKX3-1, NKX6-1, NLE1, NLGN1, NLGN4X, NLK, NLN, NLRC5, NLRP14, NMD3, NME1, NME2, NME3, NME6, NME7, NMNAT1, NMRK1, NMT1, NMU, NNAT, NOA1, NOB1,
NOC2L, NOC3L, NOC4L, NOCT, NOD1, NOL10, NOL4, NOL6, NOL7, NOL8, NOL9, NOM1, NONO, NOP10, NOP14, NOP2, NOP53, NOP56, NOP9, NOSIP, NOTCH1, NOVA1, NOXA1, NOXO1, NPAS2,
NPAS3, NPAT, NPC2, NPDC1, NPHP4, NPHS1, NPIPB2, NPL, NPM1, NPM2, NPNT, NPR1, NPRL3, NPW, NPY, NQO1, NQO2, NR1H3, NR2C2, NR2E1, NR2F2, NR3C2, NR4A2, NR5A2, NRARP,
NRDC, NRF1, NRIP1, NRK, NRL, NRN1, NRP1, NRXN1, NRXN3, NSA2, NSD3, NSL1, NSMAF, NSMCE1, NSMCE2, NSMCE4A, NSMF, NSRP1, NSUN2, NSUN3, NSUN5, NSUN6, NT5DC1, NT5DC2, NT5DC3,
NT5E, NT5M, NTAQ1, NTF3, NTHL1, NTM, NTN1, NTNG1, NTRK1, NTRK2, NTRK3, NTSR1, NUAK1, NUBP2, NUCB2, NUCLEOLIN, NUDC, NUDCD1, NUDCD2, NUDT1, NUDT15, NUDT17, NUDT18, NUDT19, NUDT2,
NUDT21, NUDT3, NUDT4, NUDT4B, NUDT5, NUDT6, NUDT9, NUFIP1, NUFIP2, NUMA1, NUMB, NUP107, NUP133, NUP153, NUP155, NUP188, NUP205, NUP214, NUP37, NUP42, NUP43, NUP50, NUP54, NUP58, NUP62,
NUP62CL, NUP85, NUP88, NUS1, NUSAP1, NUTM1, NVL, NXPE3, NXPH1, OAT, OAZ1, OBI1, OBSCN-AS1, OCIAD1, ODAD2, ODAD3, ODAD4, ODC1, ODR4, OFD1, OGA, OGFOD1, OGFOD3, OGFR, OGFRL1,
OGG1, OGT, OIP5, OLA1, OLFML2B, OLIG2, OPA1, OPCML, OPRL1, OR1G1, OR51B2, ORAI1, ORAI3, ORC1, ORC2, ORC3, ORC4, ORC5, ORC6, ORMDL1, ORMDL2, ORMDL3, OSBPL10, OSBPL11, OSBPL8,
OSCP1, OSER1, OSGEP, OSGIN2, OSR2, OST4, OSTC, OSTF1, OTOP2, OTUD1, OTUD3, OTUD6B, OTUD7B, OTULIN, OTX1, OTX2, OVCA2, OXA1L, OXLD1, OXNAD1, OXSM, OXTR, P2RY2, P3H1, P3H3,
P3H4, P4HB, P4HTM, PA2G4, PAAF1, PABPC1, PABPC4, PABPN1, PACC1, PACS1, PACS2, PACSIN2, PACSIN3, PAF1, PAFAH1B1, PAFAH1B2, PAG1, PAGR1, PAICS, PAIP1, PAK1, PAK1IP1, PAK2, PALB2, PALD1,
PALM2AKAP2, PALS1, PAN2, PAN3, PANK1, PANK2, PANX1, PAOX, PAPOLA, PAPOLG, PAPSS2, PAQR3, PAQR9, PARD3, PARD3B, PARD6A, PARD6B, PARG, PARK7, PARL, PARN, PARP1, PARP12, PARP14, PARP2,
PARP3, PARP4, PARP6, PARP9, PARPBP, PASK, PATJ, PATL1, PATL2, PATZ1, PAX5, PAX6, PAX7, PAX9, PAXIP1, PBLD, PBRM1, PBX1, PBX2, PBX3, PC, PCBD1, PCBD2, PCBP4, PCCA,
PCDH10, PCDH7, PCDH9, PCDHAC2, PCDHGB2, PCDHGC4, PCED1A, PCED1B, PCF11, PCGF2, PCGF5, PCGF6, PCID2, PCIF1, PCLAF, PCM1, PCMTD1, PCNA, PCNP, PCNT, PCNX3, PCSK4, PCSK7, PCYOX1L, PCYT1A,
PDAP1, PDCD10, PDCD11, PDCD2, PDCD2L, PDCD6, PDCD6IP, PDCD7, PDE11A, PDE12, PDE3A, PDE4A, PDE5A, PDE6D, PDF, PDHX, PDIA3, PDIA4, PDIA5, PDIK1L, PDK2, PDLIM2, PDLIM5, PDP1, PDPN,
PDSS1, PDSS2, PDXDC1, PDZD2, PDZD7, PDZD8, PEBP1, PEBP4, PEDS1, PEDS1-UBE2V1, PEF1, PEG10, PELI2, PELP1, PEMT, PEPD, PERP, PET100, PET117, PEX1, PEX11A, PEX11B, PEX12, PEX13, PEX14,
PEX16, PEX2, PEX26, PEX3, PEX39, PEX6, PEX7, PFAS, PFDN1, PFDN2, PFDN6, PFKFB1, PFKL, PFKM, PFN1, PFN2, PFN4, PGAM1, PGAM5, PGAP2, PGAP4, PGAP6, PGBD1, PGBD2, PGBD4,
PGD, PGGHG, PGGT1B, PGK1, PGLS, PGM1, PGM2, PGM3, PGP, PGRMC2, PGS1, PHACTR1, PHACTR2, PHAF1, PHB1, PHB2, PHC1, PHETA1, PHETA2, PHF12, PHF13, PHF19, PHF2, PHF21A, PHF21B,
PHF23, PHF5A, PHF6, PHF7, PHGDH, PHIP, PHKA1, PHKB, PHLDA3, PHOSPHO1, PHOSPHO2, PHOX2B, PHPT1, PHTF1, PHTF2, PI4K2A, PI4K2B, PI4KB, PIAS4, PIBF1, PIDD1, PIERCE1, PIERCE2, PIEZO1, PIF1,
PIGA, PIGB, PIGBOS1, PIGC, PIGG, PIGK, PIGL, PIGM, PIGN, PIGO, PIGP, PIGV, PIGY, PIGZ, PIH1D2, PIK3AP1, PIK3C2A, PIK3C2B, PIK3C3, PIK3CA, PIK3CB, PIK3R4, PIKFYVE, PIM1, PIM2,
PIMREG, PINLYP, PINX1, PIP4K2A, PIP4K2C, PIP5K1B, PIP5K1C, PIPOX, PITHD1, PITPNB, PITPNC1, PITPNM2, PITX1, PITX2, PIWIL4, PJA2, PJVK, PKD2, PKIB, PKIG, PKM, PKMYT1, PKN2, PKN3, PKP2,
PKP4, PLA2G12A, PLA2G15, PLAG1, PLAGL1, PLAGL2, PLAU, PLBD1, PLBD2, PLCH1, PLCL2, PLCXD2, PLD2, PLD3, PLEC, PLEK2, PLEKHA2, PLEKHA3, PLEKHA6, PLEKHA8, PLEKHF2, PLEKHH1, PLEKHJ1, PLEKHM2, PLEKHM3,
PLEKHN1, PLEKHO2, PLGRKT, PLIN2, PLK1, PLK2, PLK4, PLLP, PLP2, PLPP5, PLPP6, PLPPR1, PLPPR5, PLRG1, PLS1, PLSCR1, PLSCR3, PLXDC2, PLXNB2, PLXNC1, PLXND1, PM20D2, PMAIP1, PMEL, PMEPA1,
PMM1, PMPCA, PMPCB, PMS1, PMS2, PMVK, PNCK, PNISR, PNKD, PNMA1, PNMA2, PNN, PNO1, PNPLA6, PNPLA7, PNPLA8, PNPT1, PNRC1, PNRC2, POC1B, POC5, PODNL1, POFUT1, POFUT2, POFUT3,
POGK, POGLUT1, POGLUT2, POGLUT3, POLA1, POLA2, POLB, POLD3, POLDIP2, POLE, POLE2, POLE3, POLE4, POLG2, POLH, POLK, POLM, POLN, POLQ, POLR1A, POLR1B, POLR1C, POLR1D, POLR1F, POLR2B,
POLR2D, POLR2E, POLR2G, POLR2H, POLR2K, POLR2L, POLR2M, POLR3A, POLR3C, POLR3D, POLR3G, POLR3GL, POLR3K, POLRMT, POM121C, POMK, POMP, POMT1, PON3, POP1, POP4, POP5, POPDC1, POU2F1, POU2F2,
POU3F2, POU6F1, PPA2, PPAT, PPDPF, PPFIBP1, PPFIBP2, PPHLN1, PPIA, PPIC, PPID, PPIG, PPIH, PPIL3, PPIL4, PPIL6, PPIP5K2, PPM1B, PPM1F, PPM1H, PPM1L, PPM1M, PPME1, PPOX, PPP1CA,
PPP1CB, PPP1CC, PPP1R10, PPP1R11, PPP1R12A, PPP1R13B, PPP1R13L, PPP1R14B, PPP1R15B, PPP1R16A, PPP1R1B, PPP1R26, PPP1R3D, PPP1R3E, PPP1R7, PPP1R8, PPP1R9B, PPP2CA, PPP2R1B, PPP2R3C, PPP2R5A, PPP2R5B, PPP2R5C, PPP2R5E, PPP3CA,
PPP3R1, PPP4R1, PPP4R3A, PPP4R3B, PPP4R4, PPP5C, PPP5D1P, PPP6R2, PPT2, PPWD1, PQBP1, PRADC1, PRAG1, PRCC, PRCP, PRDM10, PRDM12, PRDM15, PRDM2, PRDM5, PRDM6, PRDM8, PRDX1, PRDX2, PRDX5,
PRDX6, PRELID1, PREP, PREPL, PREX2, PRICKLE1, PRICKLE4, PRIM1, PRIM2, PRIMPOL, PRKAA1, PRKAB2, PRKACB, PRKAG1, PRKAG2, PRKAR1A, PRKAR2A, PRKCE, PRKCI, PRKCQ, PRKCSH, PRKD2, PRKD3, PRKDC, PRKG1,
PRKRA, PRMT7, PRMT9, PROKR1, PROM1, PRORP, PROSER1, PROX1, PRP4K, PRPF18, PRPF38A, PRPF39, PRPF40A, PRPF40B, PRPF6, PRPSAP1, PRR11, PRR12, PRR14L, PRR15, PRR19, PRR34, PRR7, PRRC2B, PRRC2C,
PRRG2, PRRG4, PRRT1, PRRT2, PRRT4, PRSS12, PRSS16, PRSS22, PRSS27, PRTFDC1, PRUNE1, PRUNE2, PRXL2C, PSAT1, PSCA, PSD, PSIP1, PSMA1, PSMA2, PSMA3, PSMA5, PSMA7, PSMB1, PSMB3, PSMB6,
PSMC1, PSMC2, PSMC3IP, PSMC4, PSMC5, PSMD10, PSMD11, PSMD12, PSMD13, PSMD14, PSMD3, PSMD5, PSMD7, PSMD9, PSME2, PSME3, PSME3IP1, PSME4, PSMG1, PSMG2, PSMG4, PSPC1, PSPH, PSRC1, PSTK,
PTAR1, PTBP1, PTBP2, PTCD1, PTCD2, PTCD3, PTCH1, PTCH2, PTCHD1, PTDSS1, PTEN, PTGER2, PTGER4, PTGES2, PTGES3, PTGES3L, PTGFRN, PTGR1, PTGR2, PTGR3, PTK2, PTK2B, PTK6, PTMA, PTP4A1,
PTPA, PTPDC1, PTPMT1, PTPN12, PTPN13, PTPN14, PTPN18, PTPN21, PTPN23, PTPN4, PTPN6, PTPN9, PTPRA, PTPRG, PTPRK, PTPRZ1, PTRH2, PTRHD1, PUF60, PUM2, PUM3, PURA, PURB, PURG, PUS10,
PUS3, PUS7L, PVR, PWWP2A, PWWP2B, PWWP3A, PXK, PXMP2, PXT1, PYCR2, PYGB, PYURF, PYY, QKI, QPCTL, QRSL1, QSER1, QSOX1, QTMAN, QTRT1, R3HCC1L, R3HDM2, R3HDM4, RAB10, RAB11FIP1,
RAB11FIP2, RAB12, RAB13, RAB1A, RAB1B, RAB20, RAB23, RAB24, RAB27A, RAB29, RAB2A, RAB2B, RAB30, RAB33B, RAB34, RAB35, RAB38, RAB3B, RAB3C, RAB3D, RAB40C, RAB5A, RAB5B, RAB5IF, RAB6A,
RAB8A, RAB8B, RABEP1, RABEPK, RABGAP1, RABGAP1L, RABGEF1, RABGGTA, RABGGTB, RABL3, RABL6, RAC3, RACK1, RAD1, RAD17, RAD21, RAD23A, RAD51, RAD51AP1, RAD51C, RAD52, RAD54B, RAD54L, RAD54L2, RAD9A,
RAD9B, RAF1, RAG1, RAI1, RALA, RALB, RALGAPA1, RALGAPA2, RALGPS2, RALYL, RAMAC, RAN, RANBP10, RANBP17, RANBP2, RANBP3, RANBP6, RANBP9, RANGAP1, RAP1B, RAP1GAP2, RAP1GDS1, RAP2A, RAP2B, RAPGEF2,
RAPGEF5, RAPGEF6, RARG, RARRES1, RARS1, RARS2, RASA1, RASA2, RASAL2, RASD1, RASD2, RASGEF1B, RASL11B, RASSF4, RAVER1, RAVER2, RAX, RBBP4, RBBP5, RBBP6, RBBP7, RBBP8, RBBP9, RBCK1, RBFA,
RBFOX2, RBIS, RBL1, RBL2, RBM10, RBM12B, RBM14, RBM15, RBM18, RBM20, RBM24, RBM25, RBM26, RBM27, RBM28, RBM33, RBM34, RBM38, RBM39, RBM4, RBM41, RBM42, RBM43, RBM45, RBM47
